TMEM98
Homo sapiens, miEAA, miRTarBase mature

microRNAs (20):
- hsa-miR-142-5p
- hsa-miR-302f
- hsa-miR-320a-3p
- hsa-miR-33a-5p
- hsa-miR-33b-5p
- hsa-miR-342-3p
- hsa-miR-3617-5p
- hsa-miR-4747-5p
- hsa-miR-484
- hsa-miR-5196-5p
- hsa-miR-548at-5p
- hsa-miR-5590-3p
- hsa-miR-561-3p
- hsa-miR-5702
- hsa-miR-577
- hsa-miR-627-5p
- hsa-miR-641
- hsa-miR-7-5p
- hsa-miR-8081
- hsa-miR-937-5p
